caudal urogenital sinus mesenchyme
Mus musculus, Alliance of Genome Resources curated wild-type expression

Identifier: EMAPA:30885
Parent terms: is a mesenchyme of urogenital sinus; part of caudal urogenital sinus
Aspect: anatomical structure

Genes expressed here (3):
- Bmp4 (bone morphogenetic protein 4): (TS20, RNA in situ) PMID:7589793
- Etv4 (ets variant 4): (TS20, RNA in situ)
- Ptch1 (patched 1): (TS20, RNA in situ)
